Disease: High Grade Cervical Intraepithelial Neoplasia
Species: Homo sapiens
Database: DisGeNET, all sources
UMLS: C1334011
Class: Neoplastic Process

Score 0.1 to 0.3 (1):
- CDKN2A (cyclin dependent kinase inhibitor 2A)

Score below 0.1, mostly text-mined (50):
- PDXP (pyridoxal phosphatase)
- H3P10 (H3 histone pseudogene 10)
- STS (steroid sulfatase)
- MYC (MYC proto-oncogene, bHLH transcription factor)
- PYCARD (PYD and CARD domain containing)
- AR (androgen receptor)
- DAPK1 (death associated protein kinase 1)
- FHIT (fragile histidine triad diadenosine triphosphatase)
- GATA3 (GATA binding protein 3)
- GNAO1 (G protein subunit alpha o1)
- HLA-DQB1 (major histocompatibility complex, class II, DQ beta 1)
- HLA-DQB2 (major histocompatibility complex, class II, DQ beta 2)
- HLA-DRB1 (major histocompatibility complex, class II, DR beta 1)
- HLA-G (major histocompatibility complex, class I, G)
- HRAS (HRas proto-oncogene, GTPase)
- HSPA4 (heat shock protein family A (Hsp70) member 4)
- IFNG (interferon gamma)
- IL1A (interleukin 1 alpha)
- IL1B (interleukin 1 beta)
- ITGAX (integrin subunit alpha X)
- MAL (mal, T cell differentiation protein (MAL blood group))
- MKI67 (marker of proliferation Ki-67)
- MMP2 (matrix metallopeptidase 2)
- MMP11 (matrix metallopeptidase 11)
- MMP14 (matrix metallopeptidase 14)
- NME1 (NME/NM23 nucleoside diphosphate kinase 1)
- PTEN (phosphatase and tensin homolog)
- SLC6A2 (solute carrier family 6 member 2)
- SOD2 (superoxide dismutase 2)
- TGFB1 (transforming growth factor beta 1)
- TP53 (tumor protein p53)
- VEGFA (vascular endothelial growth factor A)
- TP63 (tumor protein p63)
- CCNA1 (cyclin A1)
- SLC6A5 (solute carrier family 6 member 5)
- NCR2 (natural cytotoxicity triggering receptor 2)
- TSPAN1 (tetraspanin 1)
- NET1 (neuroepithelial cell transforming 1)
- EPB41L3 (erythrocyte membrane protein band 4.1 like 3)
- PRPF38B (pre-mRNA processing factor 38B)
- MIB1 (MIB E3 ubiquitin protein ligase 1)
- ATP13A3 (ATPase 13A3)
- RUBCNL (rubicon like autophagy enhancer)
- RBM45 (RNA binding motif protein 45)
- TAFA4 (TAFA chemokine like family member 4)
- IS1 (Adolescent idiopathic scoliosis)
- MIR34A (microRNA 34a)
- MIR375 (microRNA 375)
- MIR424 (microRNA 424)
- MIR551B (microRNA 551b)
